Organism: Homo sapiens
Source: Enrichr library Rare Diseases GeneRIF Gene Lists
Set type: genes associated with a disease
Resource: https://www.ncbi.nlm.nih.gov/gene/about-generif

Genes (15):
BCS1L, FGFR3, LETM1, MRPL36, NEK7, NELFA, NELFE, NICOL1, NPHS1, NSD1, NSD2, NSD3, RETN, SLBP, TACC3

Set: Wolf-Hirschhorn syndrome
